Organism: Xenopus tropicalis
Source: Alliance of Genome Resources disease annotations
Evidence codes: IEA electronic annotation

Associated genes (118):
- LOC116410386 (cathepsin D-like): marker via orthology, IEA based on CTSD (Hsa)
- ace (angiotensin I converting enzyme): implicated via orthology, IEA based on ACE (Hsa)
- LOC101734865 (histo-blood group ABO system transferase): implicated via orthology, IEA based on ABO (Hsa)
- LOC101734074 (interferon lambda-3): implicated via orthology, IEA based on IFNL1 (Hsa)
- LOC105946710 (C-C motif chemokine 4 homolog): marker via orthology, IEA based on CCL3 (Hsa), CCL4 (Hsa); IEA based on CCL4 (Hsa)
- ifng (interferon gamma): marker via orthology, IEA based on IFNG (Hsa)
- mhc1-uca (major histocompatibility complex, class 1, UC alpha chain): implicated via orthology, IEA based on HLA-B (Hsa), HLA-C (Hsa)
- vegfa (vascular endothelial growth factor A): marker via orthology, IEA based on VEGFA (Hsa)
- apcs.3 (amyloid P component, serum gene 1): marker via orthology, IEA based on CRP (Hsa)
- ifitm3 (interferon induced transmembrane protein 3): implicated via orthology, IEA based on IFITM3 (Hsa)
- tlr8 (toll like receptor 8): marker via orthology, IEA based on TLR8 (Hsa)
- fut1 (fucosyltransferase 1 (H blood group)): implicated via orthology, IEA based on FUT2 (Hsa)
- il2rb (interleukin 2 receptor subunit beta): marker via orthology, IEA based on IL2RB (Hsa)
- LOC100492907 (histo-blood group ABO system transferase): implicated via orthology, IEA based on ABO (Hsa)
- XB990428 (provisional ortholog of interferon induced transmembrane protein 3): implicated via orthology, IEA based on IFITM3 (Hsa)
- f3 (coagulation factor III (thromboplastin, tissue factor)): implicated via orthology, IEA based on F3 (Hsa)
- abo.2 (ABO, alpha 1-3-N-acetylgalactosaminyltransferase and alpha 1-3-galactosyltransferase gene 2): implicated via orthology, IEA based on ABO (Hsa)
- retn.3 (resistin, gene 3): marker via orthology, IEA based on RETN (Hsa)
- MGC75752 (uncharacterized protein MGC75752): marker via orthology, IEA based on FTL (Hsa)
- cfh (complement factor H): implicated via orthology, IEA based on CFH (Hsa)
- ptgds (prostaglandin D2 synthase): marker via orthology, IEA based on LCN2 (Hsa)
- bdh1a (3-hydroxybutyrate dehydrogenase, type 1 A): marker via orthology, IEA based on BDH1 (Hsa)
- cxcl16 (C-X-C motif chemokine ligand 16): marker via orthology, IEA based on CXCL16 (Hsa)
- nefl (neurofilament light chain): marker via orthology, IEA based on NEFL (Hsa)
- il1b (interleukin 1 beta): marker via orthology, IEA based on IL1B (Hsa)
- LOC100491571 (histo-blood group ABO system transferase): implicated via orthology, IEA based on ABO (Hsa)
- prtn3 (proteinase 3): marker via orthology, IEA based on ELANE (Hsa)
- a2mb (alpha-2-macroglobulin B): implicated via orthology, IEA based on A2M (Hsa)
- csf3 (colony stimulating factor 3): marker via orthology, IEA based on CSF3 (Hsa)
- LOC100495918 (C-type natriuretic peptide 1): marker via orthology, IEA based on NPPB (Hsa)
- ccl4 (C-C motif chemokine ligand 4): marker via orthology, IEA based on CCL4 (Hsa); IEA based on CCL3 (Hsa), CCL4 (Hsa)
- LOC100492966 (A.superbus venom factor 1): implicated via orthology, IEA based on C3 (Hsa)
- LOC100497496 (coagulation factor XIII B chain): implicated via orthology, IEA based on CFH (Hsa)
- LOC116410319 (dispanin subfamily A member 2b-like): implicated via orthology, IEA based on IFITM3 (Hsa)
- ctsd (cathepsin D): marker via orthology, IEA based on CTSD (Hsa)
- LOC116408033 (interferon omega-1-like): implicated via orthology, IEA based on IFNB1 (Hsa)
- LOC100491968 (complement C3): implicated via orthology, IEA based on C3 (Hsa)
- abo (ABO, alpha 1-3-N-acetylgalactosaminyltransferase and alpha 1-3-galactosyltransferase): implicated via orthology, IEA based on ABO (Hsa)
- LOC100495962 (toll-like receptor 8): marker via orthology, IEA based on TLR8 (Hsa)
- abo.4 (ABO, alpha 1-3-N-acetylgalactosaminyltransferase and alpha 1-3-galactosyltransferase gene 4): implicated via orthology, IEA based on ABO (Hsa)
- LOC100497569 (galactoside 2-alpha-L-fucosyltransferase 2): implicated via orthology, IEA based on FUT2 (Hsa)
- LOC116410311 (dispanin subfamily A member 2b-like): implicated via orthology, IEA based on IFITM3 (Hsa)
- ifitm1 (interferon induced transmembrane protein 1): implicated via orthology, IEA based on IFITM3 (Hsa)
- cxcl2 (C-X-C motif chemokine ligand 2): marker via orthology, IEA based on CXCL8 (Hsa)
- apcs.2 (amyloid P component, serum, gene 2): marker via orthology, IEA based on CRP (Hsa)
- agtr1 (angiotensin II receptor type 1): implicated via orthology, IEA based on AGTR1 (Hsa)
- LOC100491547 (matrix metalloproteinase-18): marker via orthology, IEA based on MMP8 (Hsa)
- LOC100497762 (complement C3): implicated via orthology, IEA based on C3 (Hsa)
- alb (albumin): marker via orthology, IEA based on ALB (Hsa)
- il18 (interleukin 18 gene 1): marker via orthology, IEA based on IL18 (Hsa)
- mmp1 (matrix metallopeptidase 1): marker via orthology, IEA based on MMP1 (Hsa), MMP8 (Hsa)
- il2rg (interleukin 2 receptor subunit gamma): marker via orthology, IEA based on IL2RG (Hsa)
- tnnt2 (troponin T2, cardiac type): marker via orthology, IEA based on TNNT2 (Hsa)
- ccl5 (chemokine (C-C motif) ligand 5): marker via orthology, IEA based on CCL5 (Hsa)
- crp.1 (C-reactive protein, pentraxin-related, gene 1): marker via orthology, IEA based on CRP (Hsa)
- lgals3 (lectin, galactoside-binding, soluble, 3): marker via orthology, IEA based on LGALS3 (Hsa)
- ace2 (angiotensin converting enzyme 2): implicated via orthology, IEA based on ACE2 (Hsa); IEA based on ACE2 (Hsa), Ace2 (Mmu)
- pdgfb (platelet derived growth factor subunit B): marker via orthology, IEA based on PDGFB (Hsa)
- c4bpa (complement component 4 binding protein, alpha): implicated via orthology, IEA based on C4BPA (Hsa)
- LOC100496716 (interleukin-18): marker via orthology, IEA based on IL18 (Hsa)
- tnf (tumor necrosis factor): marker via orthology, IEA based on TNF (Hsa)
- hgf (hepatocyte growth factor): marker via orthology, IEA based on HGF (Hsa)
- LOC100329164 (interferon lambda3): implicated via orthology, IEA based on IFNL1 (Hsa)
- gc (group-specific component (vitamin D binding protein)): implicated via orthology, IEA based on GC (Hsa)
- tlr7 (toll like receptor 7): implicated via orthology, IEA based on TLR7 (Hsa)
- f2 (coagulation factor II, thrombin): marker via orthology, IEA based on F2 (Hsa)
- cxcl8a.2 (C-X-C motif chemokine ligand 8a gene 2): marker via orthology, IEA based on CXCL8 (Hsa)
- xilr2 (Ig-like receptor 2): implicated via orthology, IEA based on KIR3DS1 (Hsa)
- serpinf2 (serpin peptidase inhibitor, clade F (alpha-2 antiplasmin, pigment epithelium derived factor), member 2): implicated via orthology, IEA based on SERPINF2 (Hsa)
- fthi (ferritin heavy chain 1): marker via orthology, IEA based on FTH1 (Hsa)
- LOC100486484 (dispanin subfamily A member 2b): implicated via orthology, IEA based on IFITM3 (Hsa)
- ctsl (cathepsin L): marker via orthology, IEA based on CTSL (Hsa)
- LOC101733630 (cathepsin D): marker via orthology, IEA based on CTSD (Hsa)
- LOC101735147 (cathepsin D): marker via orthology, IEA based on CTSD (Hsa)
- cxcl8b.2 (C-X-C motif chemokine ligand 8b gene 2): marker via orthology, IEA based on CXCL8 (Hsa)
- ifnl3.4 (interferon lambda 3 gene 4): implicated via orthology, IEA based on IFNL1 (Hsa)
- LOC100487812 (galactoside 2-alpha-L-fucosyltransferase 2): implicated via orthology, IEA based on FUT2 (Hsa)
- svep1l (sushi, von Willebrand factor type A, EGF and pentraxin domain containing 1 like): implicated via orthology, IEA based on CFH (Hsa)
- LOC100497914 (complement C3): implicated via orthology, IEA based on C3 (Hsa)
- nrp1 (neuropilin 1): marker via orthology, IEA based on NRP1 (Hsa)
- il10 (interleukin 10): marker via orthology, IEA based on IL10 (Hsa)
- LOC105946938 (interleukin-1 beta-like): marker via orthology, IEA based on IL1B (Hsa)
- ccl27 (C-C motif chemokine ligand 27): marker via orthology, IEA based on CCL27 (Hsa)
- arc3 (amphibian RCA protein 3): implicated via orthology, IEA based on C4BPA (Hsa)
- fgf2 (fibroblast growth factor 2): marker via orthology, IEA based on FGF2 (Hsa)
- calcb (calcitonin-related polypeptide beta): marker via orthology, IEA based on CALCA (Hsa)
- LOC100486048 (interferon-induced transmembrane protein 1): implicated via orthology, IEA based on IFITM3 (Hsa)
- crp.2 (C-reactive protein, pentraxin-related, gene 2): marker via orthology, IEA based on CRP (Hsa)
- cxcl10 (C-X-C motif chemokine ligand 10): marker via orthology, IEA based on CXCL10 (Hsa)
- cxcl8a (C-X-C motif chemokine ligand 8a gene 1): marker via orthology, IEA based on CXCL8 (Hsa)
- c3 (complement C3): implicated via orthology, IEA based on C3 (Hsa)
- c4bpa.2 (complement component 4 binding protein alpha gen 2): implicated via orthology, IEA based on C4BPA (Hsa)
- il1r1 (interleukin 1 receptor type 1 gene 1): marker via orthology, IEA based on IL1R1 (Hsa)
- a2m (alpha-2-macroglobulin): implicated via orthology, IEA based on A2M (Hsa)
- LOC108646250 (complement C3): implicated via orthology, IEA based on C3 (Hsa)
- ctss (cathepsin S): marker via orthology, IEA based on CTSS (Hsa)
- gstt1 (glutathione S-transferase theta 1): implicated via orthology, IEA based on GSTT1 (Hsa)
- LOC100491742 (histo-blood group ABO system transferase): implicated via orthology, IEA based on ABO (Hsa)
- il9 (interleukin 9): marker via orthology, IEA based on IL9 (Hsa)
- LOC101734099 (complement C3): implicated via orthology, IEA based on C3 (Hsa)
- LOC100491908 (histo-blood group ABO system transferase): implicated via orthology, IEA based on ABO (Hsa)
- LOC100492134 (complement C3): implicated via orthology, IEA based on C3 (Hsa)
- cxcl9 (C-X-C motif chemokine ligand 9): marker via orthology, IEA based on CXCL10 (Hsa)
- il6 (interleukin 6): marker via orthology, IEA based on IL6 (Hsa)
- xilr1 (Ig-like receptor 1): implicated via orthology, IEA based on KIR3DS1 (Hsa)
- mmp2 (matrix metallopeptidase 2): marker via orthology, IEA based on MMP2 (Hsa)
- LOC100489735 (matrix metalloproteinase-18): marker via orthology, IEA based on MMP8 (Hsa)
- thbs1 (thrombospondin 1): marker via orthology, IEA based on THBS1 (Hsa)
- btk (Bruton tyrosine kinase): marker via orthology, IEA based on BTK (Hsa)
- mhc1-uaa (major histocompatibility complex, class I, UA alpha chain): implicated via orthology, IEA based on HLA-B (Hsa), HLA-C (Hsa)
- LOC613063 (cathepsin D-like): marker via orthology, IEA based on CTSD (Hsa)
- LOC116406760 (histo-blood group ABO system transferase-like): implicated via orthology, IEA based on ABO (Hsa)
- vegfb (vascular endothelial growth factor B): marker via orthology, IEA based on VEGFA (Hsa)
- ifnl3 (interferon lambda 3 gene 1): implicated via orthology, IEA based on IFNL1 (Hsa)
- fut2 (fucosyltransferase 2 (H blood group)): implicated via orthology, IEA based on FUT2 (Hsa)
- plg (plasminogen): implicated via orthology, IEA based on PLG (Hsa)
- ctsg (cathepsin G): marker via orthology, IEA based on GZMB (Hsa)
- LOC101734966 (interferon lambda-3): implicated via orthology, IEA based on IFNL1 (Hsa)

Further genes annotated to more specific terms (7):
- XB5745823 (uncharacterized XB5745823)
- tlr3 (toll like receptor 3)
- LOC101735171 (hemoglobin subunit beta-2)
- hbe1 (hemoglobin subunit epsilon 1)
- vdr (vitamin D receptor)
- hbg2 (hemoglobin subunit gamma 2)
- hbe1.2 (hemoglobin subunit epsilon gene 2)

Disease: COVID-19
A Coronavirus infectious disease that is characterized by fever, cough and shortness of breath and that has material basis in Severe acute respiratory syndrome coronavirus 2 (SARS-CoV-2), a subtype of Betacoronavirus pandemicum.
Identifier: DOID:0080600
Synonyms: 2019-nCoV infection; 2019 Novel Coronavirus (2019-nCoV); COVID19; SARS-CoV-2 infection
Parent terms: is a Coronavirus infectious disease
Child terms with annotated genes: critical COVID-19 (5); severe COVID-19 (11); X-Linked immunodeficiency 74 (1)
